# ciliary plasm

Organism: Xenopus tropicalis
Source: Gene Ontology annotations
Aspect: cellular component
Evidence codes: IBA biological aspect of ancestor

All of the contents of a cilium, excluding the plasma membrane surrounding the cilium.

Genes annotated directly (1):
- dync2i2 (dynein 2 intermediate chain 2): is active in, IBA

Further genes annotated to more specific terms (123):
LOC116410971 cfap36 cfap251 efhc1 inpp5e dnaaf19 cfap107 lca5 rp1l1 enkur LOC100497171 dnah6 LOC100493599 dnah9 rsph6a cfap206 LOC101731958 ift70a tekt2 cfap263 dnah2 LOC100497718 drc7 dcdc2 rsph9
hydin efhc2 cfap44 nme7 arl6 LOC116411510 dnai4 dnah10 nubp2 ift140 XB5950141 drc2 dnaaf1 itf54 ift80 cfap52 LOC116409534 bbs7 LOC101734221 LOC100497531 dnah1 LOC105946870 rsph10b cfap91 spata4
LOC101730880 cfap184 nek8 LOC100490189 wdr11 dnai7 cfap20 saxo2 LOC116409496 wdpcp dnah7 dnah3 sec16a nphp1 LOC101734627 cyb5d1 cfap300 LOC101734556 LOC100488102 cfap57 dync2li1 drc1 odad1 bbs1 dnai2
LOC116411000 tekt3 ttll3 lrrc51 dync2h1 LOC101730911 spag16 LOC101735025 efhb kifap3 cep162 LOC100493511 spag17 dnaaf8 ccdc39 pierce2 mns1 LOC100496251 septin7 LOC100490346 dnah11 cfap210 dnah14 spef1 odad4
spata7 LOC100489248 dnal4 cimip2b LOC116409788 cfap43 LOC105947023 dnali1 ift172 cimip2c dnai1 tekt1 wdr35 dnal1 LOC116410516 tekt4 LOC116408257 dnah5 dnai3 spag6 LOC100490937 spmip8 dnah12

Identifier: GO:0097014
Synonyms: cilium plasm
Parent terms: is a cytoplasm; part of cilium
Child terms with annotated genes: axoneme (123)
